PRNP (Homo sapiens): relations recorded in curated interaction databases (part 1 of 2)

PRNP interacts with AAK1 (IntAct/BioGRID) [PMID 29791485]; AARS1 (BioGRID) [PMID 36543142]; AARS2 (BioGRID) [PMID 36543142]; AASDHPPT (IntAct/BioGRID) [PMID 29791485]; ABHD12 (BioGRID) [PMID 36543142]; ABLIM1 (BioGRID) [PMID 36543142]; ABT1 (IntAct/BioGRID) [PMID 18482256]; ACAD10 (BioGRID) [PMID 36543142]; ACADVL (BioGRID) [PMID 36543142]; ACE2 (BioGRID) [PMID 37499664]; ACP3 (BioGRID) [PMID 36543142]; ACTL6A (BioGRID) [PMID 36543142]; ACTN1 (IntAct/BioGRID) [PMID 29791485]; ACTN4 (IntAct/BioGRID) [PMID 29791485]; ACTR1A (BioGRID) [PMID 36543142]; ACTR1B (BioGRID) [PMID 36543142]; ADAM23 (HPRD) [PMID 15146195]; ADAP2 (IntAct/BioGRID) [PMID 18482256]; ADNP2 (BioGRID) [PMID 36543142]; ADPRHL1 (BioGRID) [PMID 36543142]; ADPRS (IntAct/BioGRID) [PMID 29791485]; ADRB2 (IntAct/BioGRID) [PMID 28298427]; ADSL (BioGRID) [PMID 36543142]; ADSS2 (BioGRID) [PMID 36543142]; AFAP1L1 (BioGRID) [PMID 36543142].
PRNP interacts with AFAP1L2 (BioGRID) [PMID 36543142]; AFDN (IntAct/BioGRID) [PMID 29791485]; AFG2A (BioGRID) [PMID 36543142]; AFG2B (BioGRID) [PMID 36543142]; AGAP3 (IntAct/BioGRID) [PMID 29791485]; AGGF1 (BioGRID) [PMID 36543142]; AGL (IntAct/BioGRID) [PMID 29791485]; AGO1 (IntAct/DIP/BioGRID) [PMID 18482256, 22484317]; AGO2 (IntAct/DIP) [PMID 22484317]; AHCY (IntAct/BioGRID) [PMID 29791485]; AHCYL2 (BioGRID) [PMID 29791485]; AHSA1 (IntAct/BioGRID) [PMID 29791485]; AIFM3 (IntAct/BioGRID) [PMID 18482256]; AK1 (BioGRID) [PMID 36543142]; AKAP12 (BioGRID) [PMID 36543142]; AKAP13 (BioGRID) [PMID 36543142]; AKAP9 (BioGRID) [PMID 36543142]; ALAD (IntAct/BioGRID) [PMID 29791485]; ALDH1L1 (IntAct/BioGRID) [PMID 29791485]; ALDH5A1 (IntAct/BioGRID) [PMID 29791485]; ALDOA (IntAct) [PMID 28671123]; ALOX12B (BioGRID) [PMID 36543142]; ALYREF (IntAct/BioGRID) [PMID 29791485]; AMER2 (IntAct/BioGRID) [PMID 29791485]; AMFR (BioGRID) [PMID 28759037].
PRNP interacts with AMOTL1 (BioGRID) [PMID 36543142]; ANK2 (IntAct/BioGRID) [PMID 29791485]; ANKRD13A (BioGRID) [PMID 36543142]; ANXA6 (IntAct/BioGRID) [PMID 29791485]; ANXA7 (IntAct/BioGRID) [PMID 29791485]; AP2A1 (IntAct/BioGRID) [PMID 29791485]; APBB1 (HPRD) [PMID 15146195]; APC (BioGRID) [PMID 36543142]; APEH (IntAct/BioGRID) [PMID 29791485, 36543142]; APLP1 (BioGRID/HPRD) [PMID 15146195, 21301993]; APLP2 (HPRD) [PMID 15146195]; APMAP (BioGRID) [PMID 36543142]; APOE (HPRD) [PMID 15146195]; APP (IntAct) [PMID 16286452, 23236467, 24028865, 32814053]; APPL1 (IntAct/BioGRID) [PMID 29791485]; AQP4 (IntAct/BioGRID) [PMID 29791485]; ARF1 (BioGRID) [PMID 25896910]; ARG1 (BioGRID) [PMID 36543142]; ARHGAP12 (BioGRID) [PMID 36543142]; ARHGAP15 (IntAct/BioGRID) [PMID 18482256]; ARHGAP19 (BioGRID) [PMID 36543142]; ARHGAP35 (BioGRID) [PMID 36543142]; ARHGAP4 (BioGRID) [PMID 36543142]; ARL3 (IntAct/BioGRID) [PMID 29791485]; ASH1L (BioGRID) [PMID 36543142].
PRNP interacts with ASPA (IntAct/BioGRID) [PMID 29791485]; ASRGL1 (BioGRID) [PMID 29791485]; ASXL2 (BioGRID) [PMID 36543142]; ATG4B (IntAct/BioGRID) [PMID 29791485]; ATIC (BioGRID) [PMID 21301993]; ATL1 (IntAct) [PMID 32814053]; ATP1A1 (IntAct/BioGRID) [PMID 29791485]; ATP1A2 (IntAct/BioGRID) [PMID 29791485]; ATP1A3 (IntAct/BioGRID) [PMID 29791485]; ATP1B1 (IntAct/BioGRID) [PMID 29791485]; ATP2B1 (IntAct/BioGRID) [PMID 29791485]; ATP5F1A (IntAct/BioGRID) [PMID 29791485]; ATP5F1D (IntAct/BioGRID) [PMID 29791485]; ATP6V1A (IntAct/BioGRID) [PMID 29791485]; ATP6V1B2 (IntAct/BioGRID) [PMID 21301993, 29791485]; AZGP1 (IntAct) [PMID 28671123]; B3GALNT2 (BioGRID) [PMID 36543142]; B9D1 (BioGRID) [PMID 36543142]; BAG6 (IntAct/BioGRID/HPRD) [PMID 16169070]; BAZ2B (IntAct/BioGRID) [PMID 18482256]; BCAN (IntAct/BioGRID) [PMID 29791485]; BCAS1 (IntAct/BioGRID) [PMID 29791485]; BCAT1 (IntAct/BioGRID) [PMID 29791485]; BCL2L14 (BioGRID) [PMID 36543142]; BCL2L2 (BioGRID) [PMID 36543142].
PRNP interacts with BCL2L2-PABPN1 (BioGRID) [PMID 36543142]; BCORL1 (BioGRID) [PMID 36543142]; BLTP1 (BioGRID) [PMID 36543142]; BLVRA (IntAct/BioGRID) [PMID 29791485]; BLVRB (IntAct/BioGRID) [PMID 29791485]; BRD9 (BioGRID) [PMID 36543142]; BSN (IntAct/BioGRID) [PMID 29791485]; BTF3 (BioGRID) [PMID 33644029]; BUB3 (BioGRID) [PMID 36543142]; C11orf68 (IntAct/BioGRID) [PMID 29791485]; C17orf75 (BioGRID) [PMID 36543142]; C1orf116 (BioGRID) [PMID 36543142]; C3 (IntAct/BioGRID) [PMID 29791485]; C3P1 (BioGRID) [PMID 36543142]; C7orf50 (IntAct/BioGRID) [PMID 18482256]; CADPS (IntAct) [PMID 29791485]; CALCOCO2 (BioGRID) [PMID 36543142]; CALD1 (BioGRID) [PMID 36543142]; CALML5 (BioGRID) [PMID 36543142]; CALR (IntAct/BioGRID) [PMID 29791485]; CAMK2A (IntAct/BioGRID) [PMID 29791485]; CAMK2B (IntAct/BioGRID) [PMID 29791485]; CAMK2D (IntAct/BioGRID) [PMID 29791485]; CAMK2G (IntAct/BioGRID) [PMID 29791485]; CANX (BioGRID) [PMID 36543142].
PRNP interacts with CAPS (BioGRID) [PMID 29791485]; CAPZA1 (IntAct/BioGRID) [PMID 29791485]; CAPZA2 (BioGRID) [PMID 36543142]; CAPZB (IntAct/BioGRID) [PMID 29791485, 36543142]; CARD10 (BioGRID) [PMID 36543142]; CARHSP1 (IntAct/BioGRID) [PMID 29791485]; CARNS1 (IntAct/BioGRID) [PMID 29791485]; CASKIN2 (BioGRID) [PMID 36543142]; CAST (IntAct/BioGRID) [PMID 29791485]; CATSPERG (BioGRID) [PMID 36543142]; CAV1 (HPRD) [PMID 10988071]; CBL (BioGRID) [PMID 36543142]; CBS (BioGRID) [PMID 36543142]; CBX2 (BioGRID) [PMID 36543142]; CCDC14 (BioGRID) [PMID 36543142]; CCDC149 (IntAct/BioGRID) [PMID 18482256]; CCDC186 (BioGRID) [PMID 36543142]; CCDC25 (BioGRID) [PMID 36543142]; CCDC47 (BioGRID) [PMID 36543142]; CCDC61 (BioGRID) [PMID 36543142]; CCDC77 (BioGRID) [PMID 36543142]; CCPG1 (BioGRID) [PMID 36543142]; CCR1 (IntAct/BioGRID) [PMID 28298427]; CCT2 (BioGRID) [PMID 36543142]; CCT8 (IntAct/BioGRID) [PMID 29791485].
PRNP interacts with CD2AP (BioGRID) [PMID 36543142]; CD99L2 (IntAct/BioGRID) [PMID 29791485]; CDK5RAP2 (BioGRID) [PMID 36543142]; CDK5RAP3 (BioGRID) [PMID 36543142]; CDKN1B (IntAct/BioGRID) [PMID 29791485]; CDV3 (BioGRID) [PMID 36543142]; CENPC (BioGRID) [PMID 36543142]; CEP120 (BioGRID) [PMID 36543142]; CEP131 (BioGRID) [PMID 36543142]; CEP290 (BioGRID) [PMID 36543142]; CEP350 (BioGRID) [PMID 36543142]; CFTR (IntAct) [PMID 29924966]; CGAS (BioGRID) [PMID 36543142]; CHAF1A (BioGRID) [PMID 36543142]; CHGB (IntAct/BioGRID) [PMID 29791485]; CHPF (BioGRID) [PMID 36543142]; CHRNA7 (BioGRID) [PMID 20837487]; CHST14 (BioGRID) [PMID 36543142]; CHTF8 (BioGRID) [PMID 36543142]; CIC (BioGRID) [PMID 36543142]; CIP2A (BioGRID) [PMID 36543142]; CIRBP (IntAct/BioGRID) [PMID 18482256, 36543142]; CIT (IntAct/BioGRID) [PMID 29791485]; CKAP2L (BioGRID) [PMID 36543142]; CLBA1 (BioGRID) [PMID 36543142].
PRNP interacts with CLEC19A (BioGRID) [PMID 36543142]; CLHC1 (BioGRID) [PMID 36543142]; CLIC1 (IntAct/BioGRID) [PMID 29791485]; CLIC4 (IntAct/BioGRID) [PMID 29791485]; CLIP2 (IntAct/BioGRID) [PMID 29791485]; CLIP4 (BioGRID) [PMID 36543142]; CLK3 (BioGRID) [PMID 36543142]; CLMN (BioGRID) [PMID 36543142]; CLSTN1 (IntAct/BioGRID/HPRD) [PMID 15146195, 29791485]; CLTB (IntAct/BioGRID) [PMID 29791485]; CLTC (IntAct/BioGRID) [PMID 29791485]; CLU (BioGRID/HPRD) [PMID 15146195, 18786636]; CLUH (BioGRID) [PMID 36543142]; CNBP (BioGRID) [PMID 36543142]; CNDP1 (IntAct/BioGRID) [PMID 29791485]; CNOT10 (BioGRID) [PMID 36543142]; CNOT11 (BioGRID) [PMID 36543142]; CNP (IntAct/BioGRID) [PMID 18482256]; CNTN1 (HPRD) [PMID 15146195]; COA6 (IntAct/BioGRID) [PMID 29791485]; COL10A1 (BioGRID) [PMID 36543142]; COL11A1 (BioGRID) [PMID 36543142]; COL12A1 (BioGRID) [PMID 36543142]; COL13A1 (BioGRID) [PMID 36543142]; COL16A1 (BioGRID) [PMID 36543142].
PRNP interacts with COL1A2 (BioGRID) [PMID 36543142]; COL22A1 (BioGRID) [PMID 36543142]; COL24A1 (BioGRID) [PMID 36543142]; COL25A1 (BioGRID) [PMID 36543142]; COL4A4 (BioGRID) [PMID 36543142]; COL5A2 (BioGRID) [PMID 36543142]; COL8A1 (BioGRID) [PMID 36543142]; COL8A2 (BioGRID) [PMID 36543142]; COL9A2 (BioGRID) [PMID 36543142]; COLEC12 (BioGRID) [PMID 36543142]; COMT (IntAct/BioGRID) [PMID 29791485]; COPS4 (IntAct/BioGRID) [PMID 29791485]; COPS6 (IntAct/BioGRID) [PMID 29791485]; COQ8B (BioGRID) [PMID 36543142]; COX5A (IntAct/BioGRID) [PMID 29791485]; COX6B1 (IntAct/BioGRID) [PMID 29791485]; COX7A2 (BioGRID) [PMID 36543142]; CPE (IntAct/BioGRID) [PMID 29791485]; CPLX1 (IntAct/BioGRID) [PMID 29791485]; CPLX2 (IntAct/BioGRID) [PMID 29791485]; CPNE3 (BioGRID) [PMID 29791485]; CR2 (BioGRID) [PMID 36543142]; CRABP1 (IntAct/BioGRID) [PMID 29791485]; CRK (IntAct/BioGRID) [PMID 29791485]; CRKL (IntAct/BioGRID) [PMID 29791485].
PRNP interacts with CRYAB (BioGRID) [PMID 21301993]; CRYZL1 (IntAct/BioGRID) [PMID 29791485]; CSN3 (IntAct/BioGRID) [PMID 18482256]; CSNK1G2 (BioGRID) [PMID 36543142]; CSNK2A1 (BIND/BioGRID/HPRD) [PMID 11062072, 28900035]; CSNK2A2 (BIND/HPRD) [PMID 11062072]; CSNK2B (BIND/HPRD) [PMID 11062072]; CSTA (BioGRID) [PMID 36543142]; CSTF1 (BioGRID) [PMID 36543142]; CSTF2 (IntAct/BioGRID) [PMID 29791485]; CTDSPL2 (BioGRID) [PMID 36543142]; CTTN (IntAct/BioGRID) [PMID 29791485]; CTU2 (BioGRID) [PMID 36543142]; CUL1 (BioGRID) [PMID 36543142]; CUL3 (BioGRID) [PMID 36543142]; CUL4B (BioGRID) [PMID 36543142]; CUL5 (BioGRID) [PMID 36543142]; CWC15 (IntAct/BioGRID) [PMID 18482256]; CXXC1 (BioGRID) [PMID 36543142]; CYB5R3 (IntAct/BioGRID) [PMID 29791485]; CYLD (BioGRID) [PMID 28900035]; CYTL1 (BioGRID) [PMID 36543142]; CZIB (IntAct/BioGRID) [PMID 29791485]; DAG1 (BioGRID) [PMID 11032878]; DAP3 (BioGRID) [PMID 36543142].
PRNP interacts with DBN1 (IntAct/BioGRID) [PMID 29791485]; DCAF13 (BioGRID) [PMID 36543142]; DCAF5 (BioGRID) [PMID 36543142]; DCAF8 (BioGRID) [PMID 36543142]; DCTN2 (BioGRID) [PMID 36543142]; DDAH2 (IntAct/BioGRID) [PMID 29791485]; DDB1 (IntAct/BioGRID) [PMID 29791485]; DDX47 (IntAct/BioGRID) [PMID 18482256]; DENND4B (BioGRID) [PMID 36543142]; DENND5B (BioGRID) [PMID 36543142]; DENR (IntAct/BioGRID) [PMID 29791485]; DFFA (IntAct/BioGRID) [PMID 29791485]; DGKI (BioGRID) [PMID 36543142]; DICER1 (IntAct/DIP) [PMID 22484317]; DIS3 (BioGRID) [PMID 36543142]; DLAT (IntAct/BioGRID) [PMID 29791485]; DLG1 (IntAct/BioGRID) [PMID 29791485]; DLG2 (IntAct/BioGRID) [PMID 29791485]; DLG3 (IntAct/BioGRID) [PMID 29791485]; DLG4 (IntAct/BioGRID) [PMID 29791485]; DLST (IntAct/BioGRID) [PMID 29791485, 36543142]; DMD (BioGRID) [PMID 11032878]; DMXL2 (BioGRID) [PMID 36543142]; DNAH11 (BioGRID) [PMID 36543142]; DNAJA2 (IntAct/BioGRID) [PMID 29791485, 36543142].
PRNP interacts with DNAJB2 (IntAct/BioGRID) [PMID 29791485]; DNAJC21 (BioGRID) [PMID 36543142]; DNAJC3 (BioGRID) [PMID 36543142]; DNAJC7 (BioGRID) [PMID 36543142]; DNM1 (HPRD) [PMID 15146195]; DNM1L (BioGRID) [PMID 36543142]; DNMT3A (BioGRID) [PMID 36543142]; DNPH1 (IntAct/BioGRID) [PMID 29791485]; DOCK4 (BioGRID) [PMID 36543142]; DOCK7 (BioGRID) [PMID 21301993]; DPF2 (BioGRID) [PMID 36543142]; DPM1 (BioGRID) [PMID 36543142]; DPP6 (HPRD) [PMID 15146195]; DPYSL5 (IntAct/BioGRID) [PMID 29791485]; DSCAML1 (BioGRID) [PMID 36543142]; DSG2 (BioGRID) [PMID 36543142]; DTX3L (BioGRID) [PMID 36543142]; DUSP3 (BioGRID) [PMID 36543142]; DUSP7 (BioGRID) [PMID 36543142]; DUT (IntAct/BioGRID) [PMID 29791485]; DYRK3 (IntAct/BioGRID) [PMID 18482256]; EARS2 (BioGRID) [PMID 36543142]; ECHDC1 (IntAct/BioGRID) [PMID 29791485]; ECM1 (BioGRID) [PMID 36543142]; EDA (BioGRID) [PMID 36543142].
PRNP interacts with EDC3 (BioGRID) [PMID 36543142]; EEF1D (IntAct/BioGRID) [PMID 29791485, 36543142]; EEF1G (BioGRID) [PMID 36543142]; EEF2 (IntAct/BioGRID) [PMID 29791485]; EFHD2 (BioGRID) [PMID 36543142]; EHBP1L1 (BioGRID) [PMID 36543142]; EHD1 (BioGRID) [PMID 36543142]; EIF2B5 (BioGRID) [PMID 36543142]; EIF2S2 (BioGRID) [PMID 36543142]; EIF3G (BioGRID) [PMID 36543142]; EIF3M (BioGRID) [PMID 36543142]; EIF4A2 (IntAct/BioGRID) [PMID 29791485]; EIF4B (IntAct/BioGRID) [PMID 29791485]; EIF4G2 (BioGRID) [PMID 36543142]; EIF4H (IntAct/BioGRID) [PMID 29791485]; EIF5 (BioGRID) [PMID 36543142]; EIF5A (IntAct/BioGRID) [PMID 29791485]; ELAPOR2 (BioGRID) [PMID 36543142]; ELOB (IntAct/BioGRID) [PMID 29791485]; ELOC (IntAct/BioGRID) [PMID 29791485]; ENO1 (BioGRID) [PMID 36543142]; EPB41L1 (IntAct/BioGRID) [PMID 29791485]; EPB41L2 (IntAct/BioGRID) [PMID 29791485]; EPC2 (BioGRID) [PMID 36543142]; EPM2AIP1 (BioGRID) [PMID 36543142].
PRNP interacts with EPS15L1 (IntAct/BioGRID) [PMID 29791485, 36543142]; EPS8 (BioGRID) [PMID 36543142]; ERAP1 (BioGRID) [PMID 36543142]; ERBB2 (BioGRID) [PMID 36543142]; ERCC2 (BioGRID) [PMID 36543142]; ERCC6L (BioGRID) [PMID 36543142]; ERI3 (HPRD) [PMID 11571277]; ERLEC1 (BioGRID) [PMID 36543142]; ERO1A (BioGRID) [PMID 36543142]; ERP44 (BioGRID) [PMID 36543142]; ESR2 (BioGRID) [PMID 29509190]; ESS2 (BioGRID) [PMID 36543142]; ESYT2 (BioGRID) [PMID 36543142]; ETHE1 (IntAct/BioGRID) [PMID 29791485]; EXOC3L4 (BioGRID) [PMID 36543142]; EZR (IntAct/BioGRID) [PMID 29791485]; F2RL1 (IntAct/BioGRID) [PMID 28298427]; FABP5 (BioGRID) [PMID 36543142]; FABP7 (IntAct/BioGRID) [PMID 29791485]; FAM111A (BioGRID) [PMID 36543142]; FAM131B (BioGRID) [PMID 36543142]; FAM27E3 (IntAct/BioGRID) [PMID 18482256]; FAM81B (BioGRID) [PMID 36543142]; FASTKD1 (BioGRID) [PMID 36543142]; FAT1 (BioGRID) [PMID 36543142].
PRNP interacts with FBLN1 (IntAct/BioGRID) [PMID 29791485]; FBLN5 (BioGRID) [PMID 21301993]; FBXO2 (IntAct/BioGRID) [PMID 29791485]; FBXO34 (BioGRID) [PMID 36543142]; FBXO44 (IntAct/BioGRID) [PMID 29791485]; FBXO45 (BioGRID) [PMID 21301993]; FDPS (IntAct/BioGRID) [PMID 29791485]; FEN1 (BioGRID) [PMID 36543142]; FGA (IntAct/BioGRID) [PMID 29791485]; FGB (BioGRID) [PMID 36543142]; FGD5 (BioGRID) [PMID 36543142]; FGD6 (BioGRID) [PMID 36543142]; FGF13 (IntAct/BioGRID) [PMID 18482256]; FHL1 (IntAct/BioGRID) [PMID 18482256, 28671123]; FKBP4 (IntAct/BioGRID) [PMID 29791485]; FKBP9 (BioGRID) [PMID 36543142]; FLG (BioGRID) [PMID 36543142]; FLNA (IntAct/BioGRID) [PMID 29791485]; FLNC (IntAct/BioGRID) [PMID 29791485]; FLOT1 (BioGRID) [PMID 36543142]; FLOT2 (BioGRID) [PMID 36543142]; FNTA (IntAct/BioGRID) [PMID 29791485]; FNTB (IntAct/BioGRID) [PMID 29791485]; FOXC2 (BioGRID) [PMID 36543142]; FOXF1 (BioGRID) [PMID 36543142].
PRNP interacts with FOXK1 (BioGRID) [PMID 36543142]; FOXK2 (BioGRID) [PMID 36543142]; FRZB (BioGRID) [PMID 36543142]; FTO (IntAct/BioGRID) [PMID 29791485, 36543142]; FUBP1 (BioGRID) [PMID 29791485]; FUCA2 (BioGRID) [PMID 36543142]; FXN (IntAct/BioGRID) [PMID 29791485]; FZD7 (IntAct/BioGRID) [PMID 28298427]; GABARAPL1 (BioGRID) [PMID 29791485]; GAD1 (BioGRID) [PMID 11032878]; GANAB (IntAct/BioGRID) [PMID 29791485]; GAPVD1 (BioGRID) [PMID 36543142]; GARIN3 (BioGRID) [PMID 36543142]; GARS1 (IntAct/BioGRID) [PMID 29791485]; GAS2L3 (BioGRID) [PMID 36543142]; GATA4 (BioGRID) [PMID 36543142]; GBF1 (BioGRID) [PMID 36543142]; GCA (IntAct/BioGRID) [PMID 29791485]; GCDH (BioGRID) [PMID 36543142]; GCFC2 (BioGRID) [PMID 36543142]; GDI1 (BioGRID) [PMID 36543142]; GFPT2 (BioGRID) [PMID 36543142]; GIGYF1 (BioGRID) [PMID 36543142]; GJA1 (IntAct/BioGRID) [PMID 29791485]; GLRX3 (IntAct/BioGRID) [PMID 29791485].
PRNP interacts with GLS (BioGRID) [PMID 36543142]; GLUD1 (BioGRID) [PMID 29791485]; GPATCH11 (BioGRID) [PMID 36543142]; GPHN (IntAct/BioGRID) [PMID 29791485]; GPM6A (IntAct/BioGRID) [PMID 29791485]; GPS1 (BioGRID) [PMID 36543142]; GPT2 (BioGRID) [PMID 36543142]; GPX1 (IntAct/BioGRID) [PMID 29791485]; GRB2 (IntAct/BioGRID/HPRD) [PMID 11571277, 29791485]; GRM5 (BioGRID) [PMID 25148681]; GRSF1 (BioGRID) [PMID 32645484]; GTF3A (BioGRID) [PMID 36543142]; GTF3C4 (BioGRID) [PMID 36543142]; H1-0 (BioGRID) [PMID 36543142]; H2BC3 (IntAct) [PMID 28671123]; HADHB (BioGRID) [PMID 36543142]; HAPLN1 (IntAct/BioGRID) [PMID 29791485]; HASPIN (IntAct/BioGRID) [PMID 32707033]; HAX1 (BioGRID) [PMID 21301993]; HCN3 (BioGRID) [PMID 36543142]; HDAC6 (BioGRID) [PMID 36543142]; HDDC2 (IntAct/BioGRID) [PMID 29791485]; HDGF (IntAct/BioGRID) [PMID 29791485]; HDHD2 (IntAct/BioGRID) [PMID 29791485]; HDHD3 (BioGRID) [PMID 29791485].
PRNP interacts with HEBP2 (IntAct/BioGRID) [PMID 29791485]; HGS (IntAct/BioGRID) [PMID 29791485]; HINT1 (IntAct/BioGRID) [PMID 29791485]; HINT2 (IntAct/BioGRID) [PMID 29791485]; HLA-A (BioGRID) [PMID 36543142]; HLA-B (BioGRID) [PMID 36543142]; HMGB1 (BioGRID) [PMID 29791485]; HNRNPA2B1 (IntAct/BioGRID) [PMID 29791485]; HNRNPA3 (IntAct/BioGRID) [PMID 29791485]; HNRNPC (BioGRID) [PMID 29791485]; HNRNPH1 (BioGRID) [PMID 36543142]; HNRNPH3 (IntAct/BioGRID) [PMID 29791485]; HOMER1 (IntAct/BioGRID) [PMID 29791485]; HOXA1 (IntAct/BioGRID) [PMID 18482256]; HRAS (IntAct/BioGRID) [PMID 29791485]; HSF5 (BioGRID) [PMID 36543142]; HSP90AA1 (BioGRID) [PMID 28900035]; HSP90B1 (IntAct/BioGRID) [PMID 29791485]; HSPA4 (BioGRID) [PMID 20964628]; HSPA4L (IntAct/BioGRID) [PMID 29791485]; HSPA5 (BIND/BioGRID/HPRD) [PMID 10970892, 15146195]; HSPB1 (BioGRID) [PMID 36543142]; HSPBP1 (IntAct/BioGRID) [PMID 29791485]; HSPD1 (BIND/BioGRID/HPRD) [PMID 8676499, 28900035]; HTT (IntAct) [PMID 17500595, 32814053].
PRNP interacts with IAH1 (IntAct/BioGRID) [PMID 29791485]; ICA1 (BioGRID) [PMID 36543142]; ICAM1 (BioGRID) [PMID 36543142]; IDH2 (BioGRID) [PMID 36543142]; IDH3A (IntAct/BioGRID) [PMID 29791485]; IER3 (IntAct/BioGRID) [PMID 18482256]; IGF1R (BioGRID) [PMID 36543142]; IGH (BioGRID) [PMID 36543142]; IGHV5-51 (BioGRID) [PMID 36543142]; IL16 (BioGRID) [PMID 36543142]; ILK (BioGRID) [PMID 36543142]; IMPDH1 (BioGRID) [PMID 36543142]; INF2 (BioGRID) [PMID 36543142]; INPP1 (IntAct/BioGRID) [PMID 29791485]; INPPL1 (BioGRID) [PMID 36543142]; INTS1 (BioGRID) [PMID 36543142]; INTS15 (BioGRID) [PMID 36543142]; IPO11 (BioGRID) [PMID 36543142]; IPO4 (BioGRID) [PMID 36543142]; IPO5 (IntAct/BioGRID) [PMID 29791485]; IPO7 (IntAct/BioGRID) [PMID 29791485]; IPO8 (BioGRID) [PMID 36543142]; IPO9 (BioGRID) [PMID 36543142]; IQGAP1 (IntAct/BioGRID) [PMID 29791485]; IQSEC2 (BioGRID) [PMID 36543142].
PRNP interacts with IRF2BPL (BioGRID) [PMID 36543142]; IRGQ (IntAct/BioGRID) [PMID 29791485]; ISCA2 (IntAct/BioGRID) [PMID 29791485]; IST1 (BioGRID) [PMID 36543142]; ISYNA1 (IntAct/BioGRID) [PMID 29791485]; ITGA6 (BioGRID) [PMID 36543142]; ITPK1 (IntAct/BioGRID) [PMID 29791485]; ITPRIP (BioGRID) [PMID 36543142]; JAK1 (BioGRID) [PMID 36543142]; JMJD7 (IntAct/BioGRID) [PMID 29791485]; JPT1 (IntAct/BioGRID) [PMID 29791485]; JRK (BioGRID) [PMID 36543142]; JUNB (BioGRID) [PMID 36543142]; KANK1 (BioGRID) [PMID 36543142]; KAT6A (BioGRID) [PMID 36543142]; KHSRP (IntAct/BioGRID) [PMID 29791485]; KIAA0753 (BioGRID) [PMID 36543142]; KIAA1191 (IntAct/BioGRID) [PMID 18482256]; KIF18A (BioGRID) [PMID 36543142]; KIF20A (BioGRID) [PMID 36543142]; KIF20B (BioGRID) [PMID 36543142]; KIF22 (BioGRID) [PMID 36543142]; KIF26B (BioGRID) [PMID 36543142]; KIF3B (BioGRID) [PMID 36543142]; KIFAP3 (BioGRID) [PMID 21301993].
PRNP interacts with KLF4 (BioGRID) [PMID 36543142]; KLK7 (BioGRID) [PMID 36543142]; KMT2C (BioGRID) [PMID 36543142]; KMT5A (BioGRID) [PMID 36543142]; KPLCE (BioGRID) [PMID 36543142]; KPNB1 (IntAct/BioGRID) [PMID 29791485]; KRR1 (BioGRID) [PMID 36543142]; KSR1 (BioGRID) [PMID 36543142]; L1CAM (IntAct/BioGRID/HPRD) [PMID 15146195, 29791485]; LACTB (BioGRID) [PMID 36543142]; LAMB2 (IntAct/BioGRID) [PMID 29791485, 36543142]; LAMC1 (BioGRID) [PMID 36543142]; LASP1 (IntAct/BioGRID) [PMID 29791485]; LBR (BioGRID) [PMID 36543142]; LCE2B (BioGRID) [PMID 36543142]; LCOR (BioGRID) [PMID 36543142]; LDHA (BioGRID) [PMID 36543142]; LDHB (BioGRID) [PMID 36543142]; LDLR (BioGRID) [PMID 36543142]; LEMD2 (BioGRID) [PMID 36543142]; LEMD3 (BioGRID) [PMID 36543142]; LENG9 (BioGRID) [PMID 36543142]; LETM1 (BioGRID) [PMID 36543142]; LGALS3BP (IntAct/BioGRID) [PMID 29791485]; LMNA (BioGRID) [PMID 24623722].
PRNP interacts with LMNB2 (IntAct/BioGRID) [PMID 29791485]; LONP1 (BioGRID) [PMID 36543142]; LONP2 (BioGRID) [PMID 36543142]; LPIN1 (BioGRID) [PMID 36543142]; LPP (BioGRID) [PMID 36543142]; LPXN (BioGRID) [PMID 36543142]; LRCH2 (BioGRID) [PMID 36543142]; LRIF1 (BioGRID) [PMID 36543142]; LRRC14 (BioGRID) [PMID 36543142]; LRRFIP1 (BioGRID) [PMID 36543142]; LSAMP (HPRD) [PMID 15146195]; LSR (BioGRID) [PMID 36543142]; LXN (IntAct/BioGRID) [PMID 29791485]; LYZ (IntAct) [PMID 28671123]; LZIC (IntAct/BioGRID) [PMID 29791485]; LZTS2 (BioGRID) [PMID 36543142]; LZTS3 (BioGRID) [PMID 36543142]; MACF1 (IntAct/BioGRID) [PMID 29791485]; MADD (BioGRID) [PMID 36543142]; MAG (IntAct/BioGRID/HPRD) [PMID 15146195, 29791485]; MAGI1 (BioGRID) [PMID 36543142]; MAGI2 (IntAct/BioGRID) [PMID 29791485]; MAML2 (BioGRID) [PMID 36543142]; MAN1B1 (BioGRID) [PMID 36543142]; MAP1B (BioGRID) [PMID 36543142].
PRNP interacts with MAP4 (IntAct/BioGRID) [PMID 29791485]; MAPK1 (IntAct/BioGRID) [PMID 29791485]; MAPK3 (IntAct/BioGRID) [PMID 29791485]; MAPKAPK2 (BioGRID) [PMID 36543142]; MAPRE2 (IntAct/BioGRID) [PMID 29791485]; MAPT (IntAct) [PMID 24028865, 35063084]; MARK4 (IntAct/BioGRID) [PMID 18482256]; MAST2 (BioGRID) [PMID 36543142]; MAT2A (IntAct/BioGRID) [PMID 29791485]; MAT2B (IntAct/BioGRID) [PMID 29791485]; MATR3 (IntAct/BioGRID) [PMID 29791485]; MBD4 (BioGRID) [PMID 36543142]; MBD5 (BioGRID) [PMID 36543142]; MBLAC1 (IntAct/BioGRID) [PMID 29791485]; MBP (IntAct) [PMID 28671123]; MCCC2 (BioGRID) [PMID 36543142]; MCM10 (BioGRID) [PMID 36543142]; MDN1 (BioGRID) [PMID 36543142]; MEAK7 (BioGRID) [PMID 36543142]; MECP2 (BioGRID) [PMID 36543142]; MEF2C (BioGRID) [PMID 36543142]; MELTF (BioGRID) [PMID 36543142]; METTL21A (BioGRID) [PMID 36543142]; MFGE8 (BioGRID) [PMID 36543142]; MGA (BioGRID) [PMID 36543142].